ARPC1B (Homo sapiens): relations recorded in curated interaction databases

ARPC1B interacts with AARS1 (BioGRID) [PMID 22863883]; ACSF2 (BioGRID) [PMID 35831314]; ACTB (IntAct/BioGRID/HPRD) [PMID 11721045, 26496610, 35271311]; ACTG1 (BioGRID) [PMID 35271311]; ACTN4 (BioGRID) [PMID 35271311, 36380368]; ACTR2 (BIND/IntAct/DIP/BioGRID/HPRD) [PMID 11721045, 11741539, 20404198, 22863883, 22939629, 24981860 and 9 more]; ACTR3 (IntAct/DIP/BioGRID/HPRD) [PMID 11721045, 11741539, 20404198, 20603326, 22863883, 22939629 and 8 more]; ACTR3B (IntAct/BioGRID) [PMID 17353931, 24981860, 26186194, 28514442, 29568061, 33961781]; ADCY6 (BioGRID) [PMID 36380368]; AHCY (IntAct) [PMID 28877994]; ANLN (BioGRID) [PMID 31586073]; ANP32A (BioGRID) [PMID 22863883]; ANP32B (BioGRID) [PMID 22863883]; ANXA5 (BioGRID) [PMID 36380368]; APP (BioGRID) [PMID 21832049]; ARHGEF25 (IntAct/BioGRID) [PMID 32203420]; ARL6IP5 (BioGRID) [PMID 35271311]; ARL6IP6 (BioGRID) [PMID 35271311]; ARPC1A (DIP/BioGRID) [PMID 24981860, 26655834]; ARPC2 (BIND/IntAct/DIP/BioGRID) [PMID 11741539, 20404198, 20603326, 22863883, 22939629, 24981860 and 8 more]; ARPC3 (IntAct/DIP/BioGRID/HPRD) [PMID 11721045, 20404198, 22863883, 22939629, 24981860, 26186194 and 6 more]; ARPC4 (BIND/IntAct/DIP/BioGRID) [PMID 11741539, 20404198, 22863883, 22939629, 24981860, 26186194 and 6 more]; ARPC5 (BIND/IntAct/DIP/BioGRID/HPRD) [PMID 11721045, 11741539, 20404198, 22863883, 22939629, 24981860 and 8 more]; ARPC5L (IntAct/DIP/BioGRID) [PMID 22939629, 24981860, 26186194, 26344197, 26655834, 28514442 and 1 more]; ASH1L (IntAct/BioGRID) [PMID 30021884].
ARPC1B interacts with ASL (BioGRID) [PMID 35831314]; AURKA (BioGRID) [PMID 20603326]; BCAR1 (BioGRID) [PMID 35271311]; BLVRA (BioGRID) [PMID 35831314]; BMI1 (IntAct) [PMID 34316702]; BTF3 (BioGRID) [PMID 33644029]; BTF3L4 (BioGRID) [PMID 22863883]; C1orf122 (BioGRID) [PMID 36380368]; CACNG3 (HPRD) [PMID 11721045]; CALD1 (BioGRID) [PMID 35271311]; CALR (BioGRID) [PMID 22863883]; CALU (BioGRID) [PMID 22863883]; CAPZA2 (IntAct/BioGRID) [PMID 26496610]; CAPZB (BioGRID) [PMID 35271311]; CDK2 (IntAct/BioGRID) [PMID 26496610]; CFTR (IntAct/BioGRID) [PMID 26618866, 29924966]; CGNL1 (BioGRID) [PMID 36380368]; CHURC1 (BioGRID) [PMID 24981860]; CIT (BioGRID) [PMID 31586073]; CKB (BioGRID) [PMID 36380368]; CLEC3B (BioGRID) [PMID 36380368]; CORO1C (BioGRID) [PMID 36380368]; CORO2B (BioGRID) [PMID 36380368]; CREB1 (BioGRID) [PMID 36380368]; CRK (IntAct/BioGRID) [PMID 26496610].
ARPC1B interacts with CTBP1 (IntAct) [PMID 31041561]; CTSA (BioGRID) [PMID 36380368]; CTTN (IntAct/BioGRID) [PMID 28877994, 35271311]; DAPK1 (IntAct/BioGRID) [PMID 32707033]; DBN1 (IntAct/BioGRID) [PMID 26496610, 36380368]; DDX39A (BioGRID) [PMID 32393512]; DHPS (BioGRID) [PMID 22863883]; DPF2 (BioGRID) [PMID 28533407]; DR1 (BioGRID) [PMID 22863883]; DRAP1 (BioGRID) [PMID 36380368]; ECM1 (BioGRID) [PMID 36380368]; EFHD2 (BioGRID) [PMID 36380368]; EIF2S1 (BioGRID) [PMID 36380368]; ELAVL1 (BioGRID) [PMID 36380368]; ESR1 (IntAct/BioGRID) [PMID 34591612]; ESR2 (BioGRID) [PMID 29509190]; EZH2 (BioGRID) [PMID 36517590]; FAM227A (IntAct/BioGRID) [PMID 30021884]; FBXW7 (BioGRID) [PMID 36159747]; FLNA (IntAct/BioGRID) [PMID 26496610, 36380368]; G3BP1 (BioGRID) [PMID 26777405]; GON7 (BioGRID) [PMID 22863883]; H1-10 (BioGRID) [PMID 36380368]; H1-2 (BioGRID) [PMID 36380368]; H2AZ2 (BioGRID) [PMID 36380368].
ARPC1B interacts with HDAC6 (BioGRID) [PMID 35676659]; HMGA2 (BioGRID) [PMID 36380368]; HNRNPA3 (BioGRID) [PMID 36380368]; HNRNPH1 (BioGRID) [PMID 26760575]; HSF1 (BioGRID) [PMID 22863883]; HSPA5 (BioGRID) [PMID 36042349]; HSPA7 (BioGRID) [PMID 36380368]; IFI16 (BioGRID) [PMID 36380368]; IGF2BP3 (BioGRID) [PMID 35031058]; IL36G (BioGRID) [PMID 36380368]; IPO11 (BioGRID) [PMID 22863883]; KIF14 (BioGRID) [PMID 31586073]; KRAS (BioGRID) [PMID 35271311]; KRT18 (BioGRID) [PMID 36380368]; KRT8 (BioGRID) [PMID 36380368]; L1TD1 (IntAct) [PMID 25702638]; LAMP1 (BioGRID) [PMID 36380368]; LDHA (BioGRID) [PMID 36380368]; LGALS1 (BioGRID) [PMID 36380368]; LIMA1 (IntAct/BioGRID) [PMID 26496610]; LRRFIP2 (BioGRID) [PMID 36380368]; LRRK2 (IntAct/BioGRID) [PMID 20876399, 31046837]; MAFF (BioGRID) [PMID 36380368]; MAP4 (BioGRID) [PMID 36380368]; MAPRE1 (IntAct) [PMID 26496610].
ARPC1B interacts with ME1 (IntAct/BioGRID) [PMID 30021884]; METTL1 (BioGRID) [PMID 22863883]; MICU1 (HPRD) [PMID 11721045, 11741539]; MOV10 (BioGRID) [PMID 22658674]; MYC (BioGRID) [PMID 29467282, 35013218]; MYH10 (BioGRID) [PMID 36380368]; MYH9 (IntAct/BioGRID) [PMID 26496610]; MYLIP (HPRD) [PMID 10593918]; MYO10 (BioGRID) [PMID 36861887]; MYO18A (IntAct/BioGRID) [PMID 26496610]; MYO19 (IntAct/BioGRID) [PMID 26496610]; MYO1C (IntAct/BioGRID) [PMID 26496610]; MYO5C (IntAct/BioGRID) [PMID 26496610]; NAPA (IntAct) [PMID 28877994]; NAPG (IntAct) [PMID 28877994]; NCL (BioGRID) [PMID 36380368]; NDE1 (BioGRID) [PMID 36380368]; NHLRC2 (BioGRID) [PMID 30397336]; NMRAL1 (BioGRID) [PMID 31796584]; NPC1 (BioGRID) [PMID 33144569]; NR2C2 (BioGRID) [PMID 30463901]; NT5C (IntAct/BioGRID) [PMID 26186194, 28514442, 33961781]; NTRK1 (BioGRID) [PMID 25921289]; NUPR1 (BioGRID) [PMID 32780723]; PAK1 (BioGRID/HPRD) [PMID 14749719].
ARPC1B interacts with PAK4 (IntAct) [PMID 29100370]; PAN2 (BioGRID) [PMID 23398456]; PARP1 (BioGRID) [PMID 36380368]; PDCD4 (BioGRID) [PMID 22863883]; PFN1 (BioGRID) [PMID 36380368]; PHGDH (IntAct) [PMID 28877994]; PIM3 (IntAct/BioGRID) [PMID 32707033]; PKP1 (BioGRID) [PMID 36380368]; PLEKHA7 (IntAct) [PMID 28877994]; PLEKHG1 (IntAct/BioGRID) [PMID 32203420]; PLK4 (BioGRID) [PMID 27872092]; PNKD (HPRD) [PMID 15188056]; POGK (IntAct/BioGRID) [PMID 26186194, 28514442, 33961781]; POU3F2 (BioGRID) [PMID 36380368]; PPP2R5D (BioGRID) [PMID 22863883]; PRKACB (BioGRID) [PMID 22863883]; PRKN (BioGRID) [PMID 35256949]; PSMB1 (BioGRID) [PMID 36380368]; RAB25 (BioGRID) [PMID 37232246]; RANGAP1 (BioGRID) [PMID 22863883]; RASA1 (IntAct/BioGRID) [PMID 31980649]; RPA2 (BioGRID) [PMID 22863883]; RPL12 (BioGRID) [PMID 36380368]; RPL13 (BioGRID) [PMID 36380368]; RPL18 (BioGRID) [PMID 36380368].
ARPC1B interacts with RPL21 (BioGRID) [PMID 36380368]; RPL23A (BioGRID) [PMID 36380368]; RPL24 (BioGRID) [PMID 36380368]; RPL27 (BioGRID) [PMID 36380368]; RPL28 (BioGRID) [PMID 36380368]; RPL30 (BioGRID) [PMID 36380368]; RPL31 (BioGRID) [PMID 36380368]; RPL35 (BioGRID) [PMID 36380368]; RPLP2 (BioGRID) [PMID 36380368]; RPN1 (IntAct) [PMID 28877994]; RPRD1B (IntAct) [PMID 28877994]; RPS11 (BioGRID) [PMID 36380368]; RPS15 (BioGRID) [PMID 36380368]; RPS17 (BioGRID) [PMID 36380368]; RPS23 (BioGRID) [PMID 36380368]; RPS29 (BioGRID) [PMID 36380368]; RPS7 (BioGRID) [PMID 36380368]; RPS8 (BioGRID) [PMID 36380368]; RPSA (IntAct) [PMID 28877994]; RRBP1 (IntAct) [PMID 28877994]; RSPRY1 (IntAct) [PMID 28877994]; SAFB (IntAct) [PMID 28877994]; SCARB2 (IntAct/BioGRID) [PMID 30833792]; SDC4 (IntAct) [PMID 28877994]; SEC13 (IntAct) [PMID 28877994].
ARPC1B interacts with SEC23A (IntAct) [PMID 28877994]; SEC23B (IntAct) [PMID 28877994]; SEC24C (IntAct) [PMID 28877994]; SEH1L (IntAct) [PMID 28877994]; SEMA7A (IntAct) [PMID 28877994]; SEPHS1 (IntAct) [PMID 28877994]; SEPTIN2 (IntAct) [PMID 28877994]; SEPTIN7 (IntAct) [PMID 28877994]; SERPINA1 (BioGRID) [PMID 36380368]; SERPINA3 (BioGRID) [PMID 36380368]; SERPINH1 (IntAct) [PMID 28877994]; SET (IntAct) [PMID 28877994]; SETD1A (IntAct) [PMID 28877994]; SF1 (IntAct) [PMID 28877994]; SFPQ (IntAct) [PMID 28877994]; SGF29 (IntAct) [PMID 28877994]; SGTA (IntAct) [PMID 28877994]; SH3BGRL (IntAct/BioGRID) [PMID 31980649]; SH3GL1 (IntAct) [PMID 28877994]; SH3KBP1 (IntAct) [PMID 28877994]; SHKBP1 (IntAct) [PMID 28877994]; SIK2 (BioGRID) [PMID 33947818]; SIPA1L3 (IntAct) [PMID 28877994]; SLBP (IntAct) [PMID 28877994]; SLC25A5 (BioGRID) [PMID 36380368].
ARPC1B interacts with SMAD4 (BioGRID) [PMID 31932471]; SMN1 (IntAct) [PMID 28877994]; SMN2 (IntAct) [PMID 28877994]; SMTN (IntAct) [PMID 28877994]; SNRNP70 (IntAct) [PMID 28877994]; SNW1 (IntAct) [PMID 28877994]; SNX9 (IntAct) [PMID 28877994]; SORBS1 (IntAct) [PMID 28877994]; SORBS2 (IntAct/BioGRID) [PMID 28877994, 36380368]; SOX3 (BioGRID) [PMID 36380368]; SPINT1 (IntAct) [PMID 28877994]; SPTAN1 (IntAct) [PMID 28877994]; SPTBN1 (IntAct) [PMID 28877994]; SQSTM1 (IntAct) [PMID 28877994]; SRC (IntAct) [PMID 28877994]; SRPK2 (IntAct/BioGRID) [PMID 23602568]; SRRM2 (IntAct) [PMID 28877994]; SRRT (IntAct) [PMID 28877994]; SRSF1 (BioGRID) [PMID 36380368]; SSR1 (IntAct) [PMID 28877994]; STAU1 (BioGRID) [PMID 36232890]; STK26 (BioGRID) [PMID 35271311]; STOML2 (IntAct) [PMID 28877994]; STON2 (IntAct) [PMID 28877994]; SUMO1 (BioGRID) [PMID 22863883].
ARPC1B interacts with SYNPO (IntAct/BioGRID) [PMID 26496610]; TBK1 (BioGRID) [PMID 37506885]; TEAD1 (BioGRID) [PMID 36380368]; TEX101 (IntAct/BioGRID) [PMID 30097533]; TJP1 (BioGRID) [PMID 36380368]; TMPO (BioGRID) [PMID 28902428, 36380368]; TOM1L1 (BioGRID) [PMID 22863883]; TPD52 (BioGRID) [PMID 22863883]; TPD52L2 (BioGRID) [PMID 22863883]; TPM2 (BioGRID) [PMID 36380368]; TPRKB (BioGRID) [PMID 22863883]; TRIM25 (BioGRID) [PMID 29117863]; TRIM28 (BioGRID) [PMID 29955894]; TRIM37 (BioGRID) [PMID 33194618]; TRIM67 (BioGRID) [PMID 36215168]; TUBG1 (BioGRID) [PMID 20603326]; TWF1 (IntAct/BioGRID) [PMID 32707033]; U2AF2 (BioGRID) [PMID 26641092]; UBE2O (BioGRID) [PMID 36273042]; UBE3A (BioGRID) [PMID 22863883]; UBR5 (BioGRID) [PMID 33777788]; UBTD1 (IntAct/BioGRID) [PMID 30021884]; USP14 (BioGRID) [PMID 30425250]; VBP1 (BioGRID) [PMID 22863883]; VMP1 (IntAct/BioGRID) [PMID 30833792].
ARPC1B interacts with WAS (IntAct/HPRD) [PMID 10861055, 11943145]; WASL (IntAct/BioGRID) [PMID 11943145, 15894313]; XPO1 (BioGRID) [PMID 26673895]; YBX1 (BioGRID) [PMID 36380368]; YBX3 (BioGRID) [PMID 36380368]; ZRANB1 (BioGRID) [PMID 35944360].
ARPC1B is in a complex with ACTR2 (IntAct/CORUM) [PMID 9359840, 14681455, 26655834, 32661131]; ACTR3 (IntAct/CORUM) [PMID 9359840, 14681455, 26655834, 32661131]; ACTR3B (IntAct) [PMID 14681455, 26655834, 32661131]; ARPC2 (IntAct/CORUM) [PMID 9359840, 14681455, 26655834, 32661131]; ARPC3 (IntAct/CORUM) [PMID 9359840, 14681455, 26655834, 32661131]; ARPC4 (IntAct/CORUM) [PMID 9359840, 14681455, 26655834, 32661131]; ARPC5 (IntAct/CORUM) [PMID 9359840, 14681455, 26655834, 32661131]; ARPC5L (IntAct) [PMID 14681455, 26655834, 32661131].